Organism: Homo sapiens
Source: Harmonizome dataset Allen Brain Atlas Prenatal Human Brain Tissue Gene Expression Profiles
Set type: tissue
Association: gene-tissue associations by differential expression of gene across tissues
Measurement: gene expression by microarray

High expression (1638):
CFHR4 TAMM41 UPP1 MDS2 ARPC2 BFSP1 ZFP90 REG1A FAM135B TMEM97 RAB2A C4orf36 OPTN TDRD12 TRUB1 DGCR2 PPP1R21 DCUN1D1 PDGFA PBX4 TRPM2 CADM2 TMEM145 RGPD4-DT PLCB1
TNFSF9 ZNF471 LRRC36 C16orf82 GLB1L3 NOS2 FAM25C PASD1 RTP4 MBD4 ZNF213 METAP1D RPS6KA4 CCDC6 CDH7 RPS6KA2 COPS4 LPXN GNE FTH1P20 CEP295 SMAD2 ABCC8 EIF2AK4 FCHSD2
REG1B SALL4 C5orf52 ZNF214 SLC43A2 MYLK2 SMARCD3 SPATA3 TMOD2 RTCB NUDT16L2P DGKE TNRC6C IL13 CBLN2 COPS9 LOC100128174 AFAP1L2 TXN DUOXA2 DNAJB2 GPRASP2 ALDH8A1 GOLGA1 NLGN4Y
RARS2 ICA1 PCDH10 GABRA2 EFCC1 TRPM5 CERCAM KIFC2 APOD GPR68 PANK1 WASHC2A MMD CLOCK IL2RB PTPRQ CDH9 RASGEF1B KIAA0232 ANKRD30BL TTC21B ZNF699 CXorf58 MFF ALLC
CALB1 PXT1 OC90 CPNE7 POTEE GPA33 GABRG1 ZDHHC12 GDF3 FKTN TNFRSF25 CCDC42 LOC643201 PTCH2 NXNL1 GFPT1 MEIOB TMEM158 LINC03040 OVOS1P LINC00467 CIB2 SCAND2P TRAF5 KPNA4
SMARCD2 TSPAN2 SEMA5A PPP1R3G CDC42 THNSL1 POMGNT1 LOC728637 SDR16C5 MYL6B NCMAP TPRG1L LINC00471 H4C3 CNTN3 CSMD1 UGT3A1 C5orf24 RAB15 TMX4 ARHGAP26 JAZF1 MINDY4 CCL20 SBK1
RNF207 FAM185A CDC42EP2 AGFG1 SPTLC2 CDH26 FXN NSD1 IZUMO4 P2RY2 SH2D5 ZNF521 SUCLA2 PAXIP1-DT GRK7 IDH3A PCDHAC1 MPP2 C17orf67 CKAP4 PRKRIP1 SLC24A4 CFAP92 UGDH RER1
PCDH15 BRCC3 ZBED5 BEST1 L1CAM NEFM REEP2 NKD2 CHRNA2 PPM1N DIPK1A MIF C3orf18 GATD3 SLC39A2 CIB4 HACD3 EMID1 GDE1 KRT18 ATP5MK SLC27A6 CELF4 HCP5 LOC339803
CYP2J2 CEACAM21 NAGS TGOLN2 CRYGC BASP1 DHRS12 YWHAQ SERPINA5 KRT18P65 PIGV FAM20B ZNF771 ADRA1B FAM149B1 SYT17 PIGB CORIN FAM86JP DNAJC21 RGS13 RNASE10 AGBL5 RNF11 HLF
KTN1 AIFM2 MMP10 INA MRC2 TRAF1 NEFL MPP3 SLITRK6 MRGPRX1 ZNF71 CYP2D6 RAD9A TRIM31 PGAM4 RCAN3 ERGIC1 SYT8 LRRIQ4 GPR171 MIR100HG ZNF613 CACNA1B UBE2D2 GTPBP2
DNM1 LOC100130746 KRTDAP BMAL2 RIMS1 SSTR4 OSGIN2 DDHD2 EDIL3 POU2AF2 TPO LINC00663 RAB10 SYNDIG1L TUFT1 GPRASP3 SLC25A21 TRIM67 TSPO2 NME2 NBN FAM161B CDH10 ARFGAP1 TCF7L2
ADARB1 KDM5D KCND2 DMKN KLK7 GNAT2 SAMD12 PAQR3 COX7A2 HINT1 MIGA1 ST8SIA6 TRIM35 PRDM12 VPS37A TTC19 RD3 LOC100287825 EPPK1 MYO5A NGF BAALC CDYL2 RHOBTB1 TMOD4
AKTIP LINC00158 DEF8 EIF3J GZF1 NTAN1 NAPSA EML5 NMS IL1R2 IRF5 NME2P1 LRRC38 PPARGC1B KCNS2 EPN2 PLXNC1 RTL1 PLEKHA1 PPY IGSF5 CARD14 TBC1D13 ORAI2 CCR6
HHLA2 GSTP1 TPK1 ANKRD30B TMEM26 LOC401176 POTEJ PKIB PDIA2 ATMIN TAB3 PRLH TLE2 CT45A6 CIMIP2A CMTM4 PTBP3 RANBP17 KCNK17 KIF17 SOX13 RILPL1 SUMO3 TCEAL8 ANKRD12
GLRX2 SLC12A1 ARMCX2 PPIP5K2 MAGI3 RUNDC1 SLC35F3 AOC2 CREB3L3 NALF1 CCDC73 SMYD2 CREG2 KCNK10 CHRNA10 KCNQ1 TMEM215 RRAGC DSTN TBC1D24 GPRASP1 NCAM2 MAN1A2 DCUN1D2 DYNLT3
SLC9A5 TRNT1 MLPH ADAMTS19 PREPL SERPINB3 ACBD5 AMD1 SETDB2 FLVCR1-DT C2CD2 DENND10 KLHL10 TMEM65 ITGA3 NKD1 PRAM1 CYSRT1 NAA40 DSEL MYL6 STEAP3 GJD4 PRSS30P CUTA
SLC19A4P PEG3 SCN1A CHRNA4 COX11 CD247 COL25A1 LOC728392 FAF1 TPST2 ACVR1C ZNF391 LUZP2 MEAF6 GNG3 DAND5 RGS2 GREB1 ENTREP3 ZNF554 FOCAD NPEPPS TMEM160 ZNF233 SNTB1
DGCR5 GLRX3 WDR55 ZNF571 SCN7A NSD2 VXN MGAT4A ZCRB1 NAPG CARMIL3 PPM1E WNT3 POLDIP2 ZNF774 THAP6 C19orf12 NECTIN1 TMEM114 PRPH2 FSTL5 FIGNL2 TMEM106C LINC01588 NAPB
SLFN13 GNMT CDKN1C LCA5L ISOC1 C12orf42 CCDC158 CCDC154 NIBAN3 MAPK11 JRKL FBXO34 TMEM245 UCHL1 KCTD3 EPHA6 DCUN1D3 METTL5 TGFBR3 COPG2 TFAP2E GLT1D1 KCNK13 TMEM126A UQCRH
TMEM53 SOST LOC100134173 ITSN2 RAP1B KLHDC10 NKX3-2 REEP5 KRT8 RNF17 AKIP1 RARS1 AKAP6 CAMK2N2 LINC00312 ZNF624 STRN SLFNL1 SLC2A13 PLAAT2 TP63 XDH ATP1B3 PHPT1 ACOT13
TCERG1L UQCRQ ZFP2 ORC3 U2AF1L4 MROH1 THUMPD3 DNAJA4 ATG4A MTMR4 OPRK1 CCDC88A LMX1B MUSTN1 PRRT2 KRAS CDKL2 TMEM139 DZANK1 KIZ ZBTB11-AS1 POLK UBE4A KRT25 AVPR1A
ACBD6 SLC30A5 CBX7 PDGFRA LOC643797 NRDC MYB ARHGEF37 HES2 LINC02716 SERINC1 PIANP SLC17A5 SLC9A6 ABI1 CMYA5 POLN PLXDC1 ITIH4 SCAI CHRM2 PPTC7 KLC3 AGXT2 PEBP1
CDH8 PPY2P PROX1 CBLN1 KLK11 NUDT18 ARLN HNRNPH2 PLPPR3 KRTAP19-5 NUFIP2 HES4 CLDN3 RADX NR6A1 ABCA6 IFITM10 C1orf74 ALDH1L2 CLPB OR6W1P SIK3 CARD19 UQCRHL RBP1
MCTP2 HCFC2 KCNT2 BOK KIF21A ATOSB YAF2 LPAR6 PPP1R9A CLCN5 FAM78A ERLN STAU2 USP45 TPRXL LOC729722 MRAS CIDECP1 PLXNA1 OLIG3 THSD4 CPA6 LOC400590 RAB33B FBXO27
CHIC1 KIAA0825 RNF220 CENPB CSDC2 NUTM2F ARVCF HSD11B2 CDH23 CDHR2 IMPG2 RGS9 UBE2Z MTHFR IGKV1D-8 TNP2 NICOL1 LINC00305 TMEM52 AKAP11 KLHL33 FNDC3A NR1I2 MRAP ENTPD2
EID1 CCL16 KLK10 SYNE3 PPP4R3A RAB9B PNLIPRP2 ANO2 LOC100268168 PRKAR2B CLDN16 CHCHD6 SLC39A13 SLC7A11 OR2AG1 CYP2C8 CCT4 ACSL3 CERT1 GSPT1 ITPRIPL2 DOK4 ISG15 STK11IP ZMYM6
EGFL6 ARMC12 C3orf85 CEACAM4 SNX21 BCL3 OCM2 FBXL15 ZNF441 HERC2P2 PCDHGC5 LGR4 GRB14 ZNF252P CAMKMT RAB6D ARHGAP8 TSPOAP1 IBTK MGAT5B AP3S1 NBL1 LOC644172 INTS13 TVP23A
ABCA13 PSMG1 UBC AIRE PARP6 ANKRD52 CHRNG BMS1P12 TGFB2 TAL1 ANKRD20A11P SRP72 NIT2 SLC19A1 SPRR1A ZNF556 POTED CLVS1 POLR2L ALOX15B PPM1K LINGO2 KRT86 DTX4 WNT4
PRKCI ACTL7A PLAGL2 LIN28B XYLT1 NDUFS5 MGST3 SCN9A MRPS18C PLAAT1 METTL24 SLC48A1 MTMR2 SLC26A2 TRIM2 NOP10 LOC100132306 MOGAT3 KLHL34 ASH2L C22orf23 FBXO10 PSMA6 STRBP ZP3
SLC3A1 CAMK2N1 POMC VPS13C PRDM11 TRIM49B ZBTB3 P4HA2 TP53I3 BEND7 WBP1L NUDT19 FOXD4 HIPK1 RUFY3 CPA3 PLEKHA8 KHDC1L SHISA4 BTBD9 GSK3B XIAP TMED5 TCEAL3 BHLHE41
HSPH1 PFDN2 ARL3 SLC25A15 B3GALT4 VPS13A PHF8 CACNA2D4 NQO1 PIP5K1B SHOX2 M1AP RSAD2 SLC67A1-AS NDUFAF7 HGC6.3 OPA3 COA3 CRYBB3 PMFBP1 CGA PCDHGB6 PINK1 EFHB CMTM8
ENPP4 TIMCC MAGEB16 FAM151A SORCS3 MMP21 KRT35 RHOBTB2 CYP4F11 GRAMD4 SSR1 FGF10 SRCIN1 TBX22 ASIC3 NSUN5P1 RASSF4 KCNE4 FOXD4L4 SH3BGRL3 CRPPA PRKAB2 GLIS2 EN2 RFX1
DPYSL2 TFF3 ROPN1L CERS6 FUT2 DIS3L DGCR6 GADL1 L3MBTL3 ERC2 KCNJ5 MRTFB CAMK2G DIXDC1 ADPGK SACK1F FAM161A HOXA6 DEPTOR ZDHHC4 PNOC UNC13D PARP8 RAB20 RFESD
PDIK1L GLDN SLC51A DMRT2 MSH3 ANKK1 IL13RA1 MAP1B LHFPL1 ZC3H12A TCEAL1 ZBTB4 ARF4 LOC645752 TMEM147 ONECUT3 PRRG4 TOM1L2 LYRM2 GPLD1 SPECC1L BARHL2 CHUK SLC25A23 WDR7
AREL1 TAFA4 ATP13A4 TRIM52 ATP2B1 DDX11L5 ZNF513 ZBTB43 NIPAL4 MARCKS PARN RFPL3S DZIP3 PRR4 PPIP5K1 EPHA2 GALNT12 LOC646976 ULK2 ZDHHC17 TRPV2 TTC7A LOC100128979 ZFYVE28 SGCZ
KCMF1 CDH15 SLC27A5 PPP2R2C MEG3 AKAP19 KLRC2 KIF5C LINC00654 OPRL1 MATK TMEM205 TMEM229A MORC1 MXRA7 RALA SERGEF HACD1 RAB5B SCFD1 HMCN1 STMN2 ARHGEF16 B3GALT2 ADORA3
PCDHA3 CT47B1 POTEF LIN7B GPR153 VEGFD C16orf95 BECN1 STARD10 CFAP74 RNGTT CFAP58 DMBX1 IL10RA PPP2CB CDADC1 CHI3L2 FSCN2 ESR1 TMEM132D BNIPL MFSD11 PMS2P9 CHST2 HCCAT5
ENGASE CCNL2 PTPDC1 ZNF573 FIGN GFI1B PCIF1 SEC62 SYNM AQP11 NRIP3 GPR183 SMCO2 PPP2R3C NAPSB IL11 C14orf119 RNLS TPMT SLIRP SBSN GCH1 LANCL3 MDGA2 IQSEC3
TMEM64 ATP5F1E UBE2N CRTAC1 INGX SLC25A10 LINC01548 AKNAD1 DCAF8L1 PLA2G12A PIGX CAST MYOT CRYBA2 HPCAL4 CACNB2 RALGAPB POMT1 UBFD1 NDUFAF1 CUL4B KRT18P55 TRPM6 PRLHR ZNF585B
PPP1R1A BHLHE23 GCC2 SESTD1 EEF2KMT IL17D KLK4 PDGFB RBP5 KIFAP3 TAT LDHD AGL EMC9 GLS CGN ME1 ROMO1 SLC25A25 SLC7A5 CCN4 CFAP97 KLK2 TCEAL6 LILRB1
UBL5 NDUFB8 COX5B PGAP4 DLGAP1-AS2 DPM3 SLC2A4RG LPO GOLGA6C ADGRF3 FZD10-AS1 RIN1 OR2Y1 ENTPD4 SPINK2 SLC25A28 EFCAB11 KRTAP5-5 MEGF11 ZNF727 PHF11 FBXL17 TMEM25 KIF13B LOC729732
YES1 MYBPC2 TM7SF3 NCEH1 LOC100128922 RABIF TTC13 RSU1 OSTM1 PIP5K1C FNTA ARG2 VPS37D TMC5 BTBD3 MYH15 ZNF75D SLC27A1 TCEAL7 DUOXA1 MOB3A GCHFR TCP11L2 ST8SIA3 EIF3J-DT
DCAF17 GPR180 COL4A4 CCDC170 RTN4RL1 AMIGO3 TRIM45 FAM156A RABEP1 SPAG16 RBMS1 NR0B1 RNASEK ELFN1 SRSF12 SKAP1 FBXL18 SLC25A13 SORCS2 CSMD2 CORO6 TTC21A SP6 SNAI3 DUSP23
AOC1 PRSS50 DNAJC17 CHMP4B OSTF1 ZNF740 FKBP1B NFE2L3 PANK3 ATAD1 PCDHGC3 COX7C ELF4 TRIO ZMYND11 TRPC2 LYPD4 RNF175 ZDHHC3 AMER1 HTR4 SMAP1 GALNT11 RASAL1 TRAF2
ANO1 POU4F2 IL1RAPL2 MAST3 GALNTL5 RPRD1A PRUNE2 DDX1 SIGLEC12 RNF157 SERPINF1 PGM2L1 EXOC6 SERPINB4 ADH1C MMP7 ABCC10 SHD CCDC125 XPNPEP2 MAN2A1 TBC1D3F CRHR2 SERF2 PIP4K2B
TMIE ADAP1 PACS2 ZSCAN29 RNF167 ACHE CDH19 NDUFB9 RITA1 SNPH C5orf22 SLC6A11 DES FGF7P6 ZNF580 JARID2 BICDL2 TTC39A LAT NOLC1 SLC7A14 EEF1A1P9 HTATIP2 SATL1 ICMT-DT
ASGR2 LZTS3 PMCHL2 LOC730098 OTULINL FGF20 PPM1H SMYD3 MYL7 MB FBXO9 CRACD GAB3 DENND2A EMB MCHR1 SEMA4A TSPAN4 OLIG1 SIRT3 HSD3B7 MRAP2 SFTPC LOC100131315 KLHL23
PIPOX GGT6 GAL3ST1 MSRB1 CCNT1 ANKRD20A5P SUPT7L SPRYD7 PKIA AP1S2 SYN1 RORA ASIC1 UGT3A2 MICAL3 GTF3A LHX1 KCTD9 MGC16025 PPM1F KLHL9 LOC100131564 OTX2 DMD WHR1B
RAP2C UGP2 FAM167A FUT3 FAM13B ANKIB1 CLDN9 PIH1D2 IRX4 TMEM127 CNOT6L PERM1 GJB1 HDAC6 GGTA1P INHBE HYAL3 JCAD LOC148430 RP9P UBR4 ACOXL TMEM144 TCEAL5 MCU
MRPL41 CITED4 CFP FAM229B LOC100130691 ELOVL3 LOC100130100 GLYR1 LIPN OR1L6 SPANXD TUBB2A CD300LF C3orf22 DKFZP434A062 MSRB3 S1PR2 PILRA CSAG4 SIMC1 POLR1F PDE6A SHFL LASP1 COXFA4
MESP1 LOC441601 SLC10A2 NBEAL2 S100A7 TIMP4 GJD3 HDAC10 ADGRF5P2 DEFA5 FZD10 SPHAR NSF LAMB3 LOC729603 TNK2 NME9 RNF128 JHY SLC8A1 C9orf57 PTPN3 PODNL1 MID2 SLC4A10
NDUFS6 SLC25A41 NKRF KITLG TMEM120A EIF4G2 OR3A1 RIT2 STMND1 F2RL3 GAS2L2 TMEM191B VPS9D1 ZNF703 PCBD1 AGPAT1 CT45A1 PXK RELB EPS8L2 LOC100289026 PTPRF HCN3 GDAP1 SNED1
MAP4K1 TSHZ2 TAPT1 TRIM66 ADAM19 LEFTY1 PHYH EPS8L1 MICU3 DHRS11 HSBP1 CALM3 OR5T3 TRO RYR1 RASSF8 TLCD1 OR7D2 ASMTL RFX5 MAP3K6 PDZK1 CNTN6 ONECUT1 PDXK
LOC388692 UNKL DCAF12L2 PLXDC2 HOMEZ FYRD1 CCNY USH2A SERPINA4 MRI1 ATP6V1E2 CXCR2P1 ZNF295-AS1 ASB2 CREG1 CAPN2 NEU3 B3GALNT2 ATL1 ZC2HC1A GABRE CNTNAP4 ANKRD13A BLNK PPL
NOS1AP GPATCH11 NGB ASS1 SNN STRAP SLC7A10 PAQR7 L3MBTL1 TMPRSS3 RMDN1 NOL3 FAM169A METTL26 KIAA1191 GASK1B FAM43B SCN2A PPP3CB DENND2D RAB11FIP2 TRMT6 SLC60A2 ZCWPW2 NOP14-AS1
SPATA33 LSM12 ATP6V0A4 LRATD1 PPFIA4 PLA2R1 SHISAL1 GUK1 LOC100132062 ARHGAP22 KCTD9P6 H1-9P PRH2 PRLR MALL PIGQ PAX2 UQCR11 TRAPPC10 NR2F1 POU5F1 CDS1 ANKRD50 GRID2 FHDC1
LY6H PITX2 GAREM2 FASTK AASDHPPT VAMP1 PTPRU RTL9 PITPNA PIGK NDUFB2 ANKRD6 TMC6 DNAH7 PIGZ LOC283588 SEMA4F PDE4A OTUD6B FOXD4L3 SIGLEC6 TBX10 CATSPERZ ACOT8 CPE
FTMT ZFYVE21 CLCNKB DEPDC4 SPATA22 NUBPL OAZ1 MATN3 NOCT P2RX6 IPMK NDUFAF4 ZDHHC9 SYTL5 HPRT1 NRCAM PLK5 WDR81 KLRC1 KCNJ11 FAM171B DZIP1 CLINT1 IAH1 SNX15
MSX2P1 THAP8 TAF9B HR CCZ1B TNNC1 PDS5B SLC35G2 LAD1 CREBL2 EPB41L4A NEBL-AS1 RGMB NKX6-2 POLR2I TESK1 MROH7 ADAMTS6 PFDN1 MFHAS1 POLR1HASP AKAP5 ADGRA1 IHH ERAS
ZIM2 AGFG2 ABTB3 DGKH HNF1B ZNF630 KCNC1 CXCL5 NEXMIF AHI1 LOC100289143 ALG1L1P TMC4 PIP5K1A LRRN1 EIF5A2 NKAPL ARL4A YWHAB NAMPT CLYBL RUNDC3B B3GNT7 CFAP47 UCP1
KCNH6 SNX10 AWAT2 ANKRD28 EPHA1 PKDREJ URB1-DT BEX5 BIRC3 SLC12A5 WASH3P DBT SPATA6 CILP MAPK4 SULT1A4 MRPS17 RLN3 SCGB1D2 TMEM217 MED12L FAM8A1 AGPAT3 MLN ZNF696
CPSF7 C1orf122 NLGN4X MAML2 S100A5 SPIN3 SLC46A3 NFAT5 KLF9 ANKRD30BP2 AGGF1 TSGA10IP S100A6 HAMP SH3PXD2B HCRTR1 KRTAP10-12 GPR6 LOC646890 KLHL42 CIDEC NIPAL1 SRRD CALML3 SLC39A10
IAPP RET FBXO48 NOD2 PIK3CG ELP1 SNX3 KDM7A-DT ALG1 DKK3 GDF7 ZNF512B VEGFB LINC01547 SYT10 PDZD7 PRRG1 SPIN4 FAM90A12 PENK PIKFYVE RIPK2 CHST13 CACNA1I TYRO3
KRT3 FGF7 PRX CISD3 TEF NABP2 C2orf76 MYL3 ELL3 NKX2-2 CCDC183 CD8B GDPD1 DMGDH TIGD4 SYT3 MGC16275 TSPAN17 CADM3 SMAD7 CEND1 SELENOO SLC25A32 CCDC144A RHEB
ANKRD20A13P C11orf87 PPCS LINC00937 CCR7 PPP1CB ZCCHC17 CCDC83 BABAM2 PLAAT3 CYSTM1 CRIP3 PSMC1 CCSER2 CNTNAP1 UBL3 PDE7A EPHX1 PLEKHA5 LINC02908 PPP1R3E SLC24A5 DPEP3 SFXN3 RSRC1
NDUFA5 OR11H1 LRP2 REP15 SPANXA1 RPS6KC1 LRRC73 GAS8-AS1 HHIP COL14A1 MGAT4C EVPL ATP5MC1P5

Gene list: ventral medial nucleus of thalamus
